Organism: Homo sapiens
Source: Harmonizome dataset Reactome Pathways 2014
Set type: pathway

Genes (92):
PIK3CA, NRAS, YWHAB, FGF6, RPS6KB1, IRS2, STK11, MAP2K2, FGFR2, KLB, FGF20, EIF4B, SHC3, PDPK1, THEM4, IL6R, AKT2, JAK2, FGF1, FGFR4, GAB1, PRKAB2, FGF9, IL6ST, PIK3R2,
FGF3, PRKAG2, KL, PRKAB1, STRADA, CAB39L, CRK, TSC2, PDE3B, PRKAA1, FGFR1, FGF18, FGF17, CDK1, PRKAA2, RPS6, FGF22, FGF19, STRADB, FGF10, SHC2, PIK3R1, GRB2, GRB10, TYK2,
FRS2, PRKAG1, FGF5, MAP2K1, TRIB3, MAPK1, IRS1, TLR9, PPM1A, PRKAG3, PIK3CB, TSC1, RHEB, FGF7, INSR, FGFR3, DOK1, FGF4, EIF4E, MTOR, IL6, PIK3C3, KRAS, RPTOR, SOS1,
CAB39, EEF2K, EIF4G1, MAPK3, PTPN11, JAK1, PIK3R4, RAF1, HRAS, INS, SHC1, FGF23, EIF4EBP1, FGF2, FGF8, MLST8, FGF16

Gene set: Insulin receptor signalling cascade
Link: http://www.reactome.org/PathwayBrowser/#/R-HSA-74751
